uracil phosphoribosyltransferase activity
Caenorhabditis elegans, Gene Ontology annotations

Catalysis of the reaction: diphosphate + UMP = 5-phospho-alpha-D-ribose 1-diphosphate + uracil.

Identifier: GO:0004845
Parent terms: is a pentosyltransferase activity
Aspect: molecular function
Evidence codes: EXP inferred from experiment; IEA electronic annotation

Genes annotated directly (1):
- R12E2.11 (Orotate phosphoribosyltransferase): enables, EXP PMID:19645718; IEA
